Organism: Homo sapiens
Source: Enrichr library Jensen TISSUES
Set type: genes or proteins expressed in a tissue or cell type
Resource: http://tissues.jensenlab.org/

Genes (16):
APOE, EP300, ERAL1, ERCC8, GNA14, GRN, HBS1L, LPP, NCOA3, OBP2A, PSEN1, RTN4, SMUG1, ZNF16, ZNF266, ZNF804A

Gene list: Regio_parietalis_capitis
